Organism: Mus musculus
Source: Gene Ontology annotations
Aspect: biological process
Evidence codes: IBA biological aspect of ancestor; IEA electronic annotation; IMP mutant phenotype; ISO sequence orthology; ISS sequence or structural similarity

Genes annotated directly (7):
- Chmp5 (charged multivesicular body protein 5): involved in, IEA; ISO
- Lrsam1 (leucine rich repeat and sterile alpha motif containing 1): involved in, ISS; IEA; ISO
- Mvb12a (multivesicular body subunit 12A): involved in, IBA; IEA; ISO
- Mvb12b (multivesicular body subunit 12B): involved in, IBA; IEA; ISO
- Nedd4 (neural precursor cell expressed, developmentally down-regulated 4): acts upstream of, ISO
- Pdcd6ip (programmed cell death 6 interacting protein): involved in, ISO
- Tsg101 (tumor susceptibility gene 101): involved in, IMP PMID:15256501; IEA; ISO

Further genes annotated to more specific terms (12):
- Chmp4c (charged multivesicular body protein 4C)
- Chmp2a (charged multivesicular body protein 2A)
- Chmp3 (charged multivesicular body protein 3)
- Chmp7 (charged multivesicular body protein 7)
- Chmp1b (charged multivesicular body protein 1B)
- Chmp6 (charged multivesicular body protein 6)
- Chmp2b (charged multivesicular body protein 2B)
- Vps4a (vacuolar protein sorting 4A)
- Vps37c (vacuolar protein sorting 37C)
- Vps37b (vacuolar protein sorting 37B)
- Chmp1a (charged multivesicular body protein 1A)
- Vps4b (vacuolar protein sorting 4B)

GO term: viral budding
A viral process by which enveloped viruses acquire a host-derived membrane enriched in viral proteins to form their external envelope. The process starts when nucleocapsids, assembled or in the process of being built, induce formation of a membrane curvature in the host plasma or organelle membrane and wrap up in the forming bud. The process ends when the bud is eventually pinched off by membrane scission to release the enveloped particle into the lumenal or extracellular space.
Identifier: GO:0046755
Parent terms: is a viral process; part of virion assembly
Child terms with annotated genes: viral budding via host ESCRT complex (14); viral budding from plasma membrane (11)
